# Multiple endocrine neoplasia Type 2

Organism: Homo sapiens
Source: DisGeNET, all sources
Class: Neoplastic Process

Score 0.1 to 0.3 (1):
RET

Score below 0.1, mostly text-mined (55):
CALCA SDHD MEN1 VHL MT1A NTRK1 GDNF PNMT NF1 PTEN SDHB ABO AR BRCA1 BRCA2 CDKN2A CEACAM5 CFTR CGA CHGA DBH EPAS1 EPHB2 EPO ESR1
F10 FH GCG GPT NR3C1 HLA-H MAX MAZ NPY POMC MAPK1 PRL S100A12 SDHC SLC16A1 TH TIMP3 TP53 ZNF22 SPHK1 HNRNPA3P1 RASSF1 SIN3A MCAT GFRA4
MCPH1 HNRNPA3 MIR885 MIR1225 H3P10

UMLS: C4048306
